Gene group: Short peptidoglycan recognition proteins (PGRP-S)
Species: Drosophila melanogaster
Database: FlyBase gene groups
Identifier: FBgg0000598
Parent terms: subgroup of Peptidoglycan recognition proteins (PGRP)

Members (7):
- PGRP-SA (Peptidoglycan recognition protein SA)
- PGRP-SB1 (Peptidoglycan recognition protein SB1)
- PGRP-SB2 (Peptidoglycan recognition protein SB2)
- PGRP-SC1a (Peptidoglycan recognition protein SC1a)
- PGRP-SC1b (Peptidoglycan recognition protein SC1b)
- PGRP-SC2 (Peptidoglycan recognition protein SC2)
- PGRP-SD (Peptidoglycan recognition protein SD)
